Organism: Homo sapiens
Source: Harmonizome dataset ENCODE Transcription Factor Targets (part 4 of 4)
Set type: transcription factor
Association: target gene-transcription factor associations by binding of transcription factor near transcription start site of gene
Measurement: transcription factor DNA-binding by ChIP-seq

Genes, continued:
SLC25A22, SLC25A23, SLC25A28, SLC25A29, SLC25A3, SLC25A30, SLC25A32, SLC25A33, SLC25A35, SLC25A36, SLC25A37, SLC25A38, SLC25A39, SLC25A4, SLC25A40, SLC25A42, SLC25A45, SLC25A46, SLC25A5, SLC25A5-AS1, SLC25A51, SLC25A53, SLC25A6, SLC26A1, SLC26A11,
SLC26A2, SLC26A6, SLC27A1, SLC27A4, SLC27A5, SLC29A1, SLC29A2, SLC29A4, SLC2A1, SLC2A10, SLC2A11, SLC2A13, SLC2A3, SLC2A4RG, SLC2A8, SLC30A1, SLC30A10, SLC30A5, SLC30A6, SLC30A7, SLC30A9, SLC31A1, SLC31A2, SLC33A1, SLC33A2,
SLC34A2, SLC34A3, SLC35A1, SLC35A2, SLC35A3, SLC35A4, SLC35A5, SLC35B1, SLC35B2, SLC35B3, SLC35B4, SLC35D1, SLC35D4, SLC35E1, SLC35E2B, SLC35E3, SLC35F5, SLC35F6, SLC35G1, SLC35G6, SLC35H1, SLC36A4, SLC37A3, SLC37A4, SLC38A1,
SLC38A10, SLC38A12, SLC38A2, SLC38A3, SLC38A6, SLC38A7, SLC38A8, SLC39A1, SLC39A10, SLC39A11, SLC39A13, SLC39A14, SLC39A3, SLC39A4, SLC39A5, SLC39A6, SLC39A8, SLC39A9, SLC3A2, SLC40A1, SLC41A1, SLC43A1, SLC43A2, SLC44A1, SLC44A2,
SLC44A3, SLC45A3, SLC45A4, SLC46A1, SLC47A1, SLC49A3, SLC49A4, SLC4A1, SLC4A11, SLC4A1AP, SLC4A2, SLC50A1, SLC51A, SLC51B, SLC52A2, SLC5A11, SLC5A3, SLC5A6, SLC5A9, SLC60A2, SLC61A1, SLC66A1, SLC66A2, SLC66A3, SLC67A1-AS,
SLC67A2, SLC6A11, SLC6A12, SLC6A19, SLC6A6, SLC6A8, SLC6A9, SLC71A1, SLC71A2, SLC75A1, SLC7A1, SLC7A11, SLC7A2, SLC7A5, SLC7A5P1, SLC7A5P2, SLC7A6, SLC7A6OS, SLC7A9, SLC8B1, SLC9A1, SLC9A3-OT1, SLC9A8, SLC9B1, SLC9D1,
SLCO2A1, SLCO4A1, SLEAR, SLF1, SLF2, SLIRP, SLK, SLPI, SLTM, SLU7, SLURP1, SLX1A, SLX1A-SULT1A3, SLX1B, SLX1B-SULT1A4, SLX4, SLX4IP, SLX9, SMA4, SMAD1, SMAD2, SMAD3, SMAD4, SMAD5, SMAD5-AS1,
SMAD6, SMAD7, SMAD9, SMAGP, SMAP1, SMARCA1, SMARCA2, SMARCA4, SMARCA5, SMARCAD1, SMARCAL1, SMARCB1, SMARCC1, SMARCD1, SMARCD2, SMARCE1, SMC1A, SMC2, SMC3, SMC4, SMC5, SMC6, SMCHD1, SMCO4, SMCR8,
SMDT1, SMG1, SMG5, SMG6, SMG7, SMG7-AS1, SMG8, SMG9, SMIM11, SMIM12, SMIM13, SMIM14, SMIM15, SMIM19, SMIM20, SMIM24, SMIM26, SMIM29, SMIM7, SMIM8, SMN1, SMN2, SMNDC1, SMO, SMOC1,
SMOX, SMPD1, SMPD2, SMPD3, SMPD4, SMPDL3A, SMS, SMTN, SMU1, SMURF1, SMURF2, SMYD2, SMYD3, SMYD4, SMYD5, SNAI1, SNAI3, SNAP23, SNAP29, SNAP47, SNAPC1, SNAPC2, SNAPC3, SNAPC4, SNAPC5,
SNAPIN, SNAR-A1, SNAR-A10, SNAR-A11, SNAR-A12, SNAR-A13, SNAR-A14, SNAR-A2, SNAR-A3, SNAR-A4, SNAR-A5, SNAR-A6, SNAR-A7, SNAR-A8, SNAR-A9, SNAR-B1, SNAR-B2, SNAR-C3, SNAR-C4, SNAR-D, SND1, SNF8, SNHG1, SNHG10, SNHG11,
SNHG12, SNHG15, SNHG20, SNHG29, SNHG3, SNHG32, SNHG4, SNHG5, SNHG6, SNHG7, SNHG8, SNHG9, SNN, SNORA10, SNORA13, SNORA14B, SNORA16A, SNORA17A, SNORA17B, SNORA21, SNORA24, SNORA25, SNORA26, SNORA32, SNORA33,
SNORA38, SNORA3A, SNORA44, SNORA48, SNORA50C, SNORA52, SNORA57, SNORA6, SNORA61, SNORA64, SNORA67, SNORA68, SNORA70, SNORA70G, SNORA71D, SNORA71E, SNORA74B, SNORA78, SNORA7A, SNORA80B, SNORA84, SNORA9, SNORC, SNORD101, SNORD104,
SNORD110, SNORD12B, SNORD12C, SNORD15A, SNORD16, SNORD18A, SNORD1C, SNORD2, SNORD22, SNORD24, SNORD25, SNORD26, SNORD27, SNORD28, SNORD29, SNORD30, SNORD31, SNORD33, SNORD34, SNORD35A, SNORD35B, SNORD36A, SNORD36B, SNORD36C, SNORD37,
SNORD38A, SNORD38B, SNORD42A, SNORD42B, SNORD43, SNORD44, SNORD45A, SNORD45C, SNORD46, SNORD47, SNORD48, SNORD49A, SNORD49B, SNORD4B, SNORD50A, SNORD50B, SNORD54, SNORD55, SNORD57, SNORD58A, SNORD58B, SNORD58C, SNORD59A, SNORD60, SNORD61,
SNORD65, SNORD68, SNORD73A, SNORD74, SNORD75, SNORD76, SNORD77, SNORD81, SNORD83B, SNORD87, SNORD95, SNORD96A, SNORD99, SNRK, SNRNP200, SNRNP25, SNRNP27, SNRNP35, SNRNP40, SNRNP48, SNRNP70, SNRPA, SNRPA1, SNRPB, SNRPB2,
SNRPC, SNRPD1, SNRPD2, SNRPD3, SNRPE, SNRPF, SNRPG, SNTA1, SNTB1, SNTB2, SNU13, SNUPN, SNURF, SNX1, SNX10, SNX11, SNX13, SNX14, SNX15, SNX16, SNX17, SNX21, SNX24, SNX25, SNX27,
SNX29, SNX3, SNX30, SNX33, SNX4, SNX5, SNX6, SNX7, SNX8, SNX9, SOAT1, SOAT2, SOBP, SOCS1, SOCS2, SOCS3, SOCS4, SOCS5, SOCS7, SOD1, SOD2, SOD3, SOHLH2, SON, SORBS1,
SORD, SORL1, SORT1, SOS1, SOS2, SOWAHC, SOX12, SOX13, SOX18, SOX9, SP1, SP140L, SP2, SP3, SP4, SP5, SP8, SPA17, SPACA9, SPAG16, SPAG17, SPAG4, SPAG5, SPAG5-AS1, SPAG7,
SPAG8, SPAG9, SPAST, SPATA2, SPATA20, SPATA24, SPATA2L, SPATA33, SPATA7, SPATC1L, SPATS2, SPATS2L, SPC24, SPC25, SPCS1, SPCS2, SPCS3, SPDEF, SPDL1, SPDYC, SPECC1, SPECC1L, SPEN, SPEN-AS1, SPG21,
SPG7, SPHK1, SPHK2, SPI1, SPICE1, SPIDR, SPIN1, SPIN2B, SPIN3, SPINDOC, SPINK4, SPIRE2, SPMIP3, SPMIP4, SPMIP5, SPMIP6, SPMIP8, SPN, SPNS1, SPOCK2, SPOP, SPOPL, SPOUT1, SPPL2A, SPPL2B,
SPPL3, SPR, SPRED1, SPRED2, SPRING1, SPRR2A, SPRR2B, SPRTN, SPRY1, SPRY2, SPRY4, SPRYD3, SPRYD4, SPRYD7, SPSB1, SPSB2, SPSB3, SPTA1, SPTAN1, SPTBN1, SPTBN4, SPTLC1, SPTLC2, SPTSSA, SPTY2D1,
SQLE, SQOR, SQSTM1, SRA1, SRARP, SRBD1, SRC, SRCAP, SRCIN1, SRD5A3, SREBF1, SREBF2, SREK1, SREK1IP1, SRF, SRFBP1, SRGN, SRM, SRP14, SRP54, SRP68, SRP72, SRP9, SRPK1, SRPRA,
SRR, SRRD, SRRM1, SRRM2, SRRM3, SRRT, SRSF1, SRSF10, SRSF11, SRSF2, SRSF3, SRSF4, SRSF5, SRSF6, SRSF7, SRSF8, SRSF9, SRXN1, SS18, SS18L1, SS18L2, SSB, SSBP1, SSBP2, SSBP3,
SSBP4, SSC4D, SSH1, SSH3, SSNA1, SSR1, SSR2, SSR3, SSR4P1, SSU72, SSX2IP, ST20, ST20-AS1, ST20-MTHFS, ST3GAL1, ST3GAL2, ST3GAL3, ST3GAL4, ST3GAL5, ST6GAL1, ST6GALNAC1, ST6GALNAC4, ST6GALNAC6, ST7, ST7-AS1,
ST7-OT4, ST7L, STAG1, STAG2, STAG3L1, STAG3L2, STAG3L3, STAG3L4, STAM2, STAMBP, STAR, STARD10, STARD3, STARD4, STARD5, STARD7, STARD9, STAT1, STAT2, STAT3, STAT5B, STAT6, STAU1, STAU2, STBD1,
STC2, STEAP2, STEAP3, STIL, STIM2, STIP1, STK10, STK11, STK11IP, STK16, STK17A, STK17B, STK24, STK25, STK26, STK3, STK32C, STK35, STK36, STK38, STK38L, STK39, STK4, STK40, STKLD1,
STMN1, STMN3, STMP1, STN1, STOM, STOML1, STOML2, STOX1, STPG1, STRA13, STRADA, STRADB, STRAP, STRBP, STRIP1, STRN, STRN3, STRN4, STT3A, STT3B, STUB1, STX10, STX12, STX16, STX16-NPEPL1,
STX17, STX18, STX1A, STX3, STX4, STX5, STX6, STX7, STX8, STXBP1, STXBP2, STXBP3, STXBP4, STXBP5, STXBP6, STYX, STYXL1, SUB1, SUCLA2, SUCLG1, SUCLG2, SUCO, SUFU, SUGCT, SUGP1,
SUGP2, SUGT1, SUGT1P1, SULT1A2, SULT2A1, SULT2B1, SUMF1, SUMF2, SUMO1, SUMO2, SUMO3, SUN1, SUN2, SUN5, SUOX, SUPT16H, SUPT20H, SUPT3H, SUPT4H1, SUPT5H, SUPT6H, SUPT7L, SUPV3L1, SURF1, SURF2,
SURF4, SURF6, SUSD1, SUSD2, SUSD3, SUV39H1, SUV39H2, SUZ12, SUZ12P1, SVBP, SVIP, SWI5, SWSAP1, SWT1, SYAP1, SYCE2, SYCE3, SYCN, SYCP2L, SYDE1, SYDE2, SYF2, SYMPK, SYN3, SYNCRIP,
SYNGAP1, SYNGR1, SYNGR2, SYNGR4, SYNJ1, SYNJ2, SYNM, SYNRG, SYP, SYPL1, SYS1, SYS1-DBNDD2, SYT5, SYT7, SYTL1, SYVN1, SZRD1, SZT2, TAB1, TAB2, TAB3, TACC3, TACO1, TADA2A, TADA2B,
TADA3, TAF1, TAF10, TAF11, TAF12, TAF13, TAF15, TAF1A, TAF1B, TAF1C, TAF1D, TAF2, TAF3, TAF4, TAF5, TAF5L, TAF6, TAF6L, TAF7, TAF8, TAF9, TAFAZZIN, TAGLN2, TALDO1, TAMM41,
TANGO2, TANGO6, TAOK1, TAOK2, TAOK3, TAPBPL, TAPT1, TARBP1, TARBP2, TARDBP, TARS1, TARS2, TARS3, TAS1R1, TASOR, TASOR2, TATDN1, TATDN2, TATDN3, TAX1BP1, TAX1BP3, TBC1D10A, TBC1D10B, TBC1D12, TBC1D13,
TBC1D14, TBC1D16, TBC1D17, TBC1D19, TBC1D20, TBC1D22A, TBC1D22B, TBC1D24, TBC1D25, TBC1D31, TBC1D32, TBC1D4, TBC1D5, TBC1D7, TBC1D8, TBC1D9B, TBCA, TBCB, TBCC, TBCCD1, TBCD, TBCE, TBCEL, TBCK, TBK1,
TBKBP1, TBL1X, TBL1XR1, TBL2, TBL3, TBP, TBPL1, TBX19, TBX2, TBX3, TBX4, TBX6, TBXAS1, TCAF1, TCAIM, TCEA1, TCEA2, TCEA3, TCEAL1, TCEAL8, TCEANC2, TCERG1, TCF12, TCF25, TCF3,
TCF7, TCF7L2, TCFL5, TCHP, TCIRG1, TCN1, TCP1, TCP11L2, TCTA, TDG, TDP1, TDP2, TDRD3, TDRD7, TDRG1, TDRKH, TDRP, TEAD2, TEAD3, TEAD4, TEC, TECPR1, TECPR2, TECR, TEDC1,
TEDC2, TEFM, TEKT4P2, TELO2, TEN1, TEN1-CDK3, TENT2, TENT4A, TENT4B, TENT5A, TEP1, TEPSIN, TERC, TERF1, TERF2, TERF2IP, TESC, TESK1, TESK2, TESMIN, TET1, TET2, TEX10, TEX14, TEX2,
TEX22, TEX261, TEX264, TEX9, TF, TFAM, TFAP4, TFB1M, TFB2M, TFCP2, TFDP1, TFDP2, TFE3, TFEB, TFG, TFIP11, TFPI, TFPT, TFR2, TFRC, TGDS, TGFA, TGFB1, TGFBR1, TGFBR2,
TGFBRAP1, TGIF2, TGIF2-RAB5IF, TGM2, TGOLN2, TGS1, THADA, THAP1, THAP10, THAP11, THAP12, THAP2, THAP3, THAP4, THAP5, THAP6, THAP7, THAP7-AS1, THAP8, THAP9, THBS1, THBS3, THEM4, THEM6, THG1L,
THNSL1, THOC1, THOC3, THOC5, THOC6, THOC7, THOP1, THPO, THRA, THRAP3, THRB, THSD1P1, THUMPD1, THUMPD2, THUMPD3, THYN1, TIA1, TIAL1, TICAM1, TICRR, TIFA, TIGAR, TIGD1, TIGD2, TIGD3,
TIGD4, TIGD5, TIGD6, TIMCC, TIMELESS, TIMM10, TIMM10B, TIMM13, TIMM17A, TIMM17B, TIMM21, TIMM22, TIMM23, TIMM29, TIMM44, TIMM50, TIMM8B, TIMM9, TIMMDC1, TIMP2, TIMP3, TINAGL1, TINF2, TIPARP, TIPARP-AS1,
TIPE1, TIPIN, TIRAP, TJAP1, TJP1, TJP2, TK1, TK2, TKFC, TKT, TLCD1, TLCD3A, TLCD4-RWDD3, TLE1, TLE2, TLE3, TLE6, TLK2, TLN1, TLNRD1, TLX2, TM2D1, TM2D2, TM2D3, TM4SF1,
TM4SF19, TM4SF19-DYNLT2B, TM7SF2, TM7SF3, TM9SF1, TM9SF2, TM9SF3, TM9SF4, TMA16, TMA7, TMBIM1, TMBIM4, TMBIM6, TMC7, TMC8, TMCC1, TMCO1, TMCO4, TMCO6, TMED1, TMED10, TMED2, TMED3, TMED4, TMED5,
TMED7, TMED7-TICAM2, TMED9, TMEM101, TMEM106A, TMEM106B, TMEM11, TMEM116, TMEM120A, TMEM120B, TMEM121, TMEM123, TMEM126A, TMEM126B, TMEM127, TMEM128, TMEM129, TMEM131, TMEM131L, TMEM132A, TMEM134, TMEM135, TMEM138, TMEM140, TMEM141,
TMEM143, TMEM144, TMEM145, TMEM147, TMEM14A, TMEM14B, TMEM14C, TMEM150A, TMEM160, TMEM161A, TMEM161B, TMEM164, TMEM165, TMEM167A, TMEM167B, TMEM168, TMEM169, TMEM170A, TMEM170B, TMEM177, TMEM179B, TMEM18, TMEM181, TMEM183A, TMEM183BP,
TMEM184A, TMEM184B, TMEM184C, TMEM185B, TMEM186, TMEM187, TMEM191A, TMEM191B, TMEM191C, TMEM192, TMEM198, TMEM198B, TMEM200B, TMEM205, TMEM208, TMEM209, TMEM214, TMEM216, TMEM217, TMEM219, TMEM220, TMEM221, TMEM222, TMEM223, TMEM230,
TMEM233, TMEM234, TMEM237, TMEM238, TMEM242, TMEM243, TMEM245, TMEM248, TMEM25, TMEM250, TMEM253, TMEM256, TMEM256-PLSCR3, TMEM258, TMEM259, TMEM260, TMEM263, TMEM267, TMEM268, TMEM273, TMEM278, TMEM33, TMEM35B, TMEM37, TMEM38A,
TMEM39A, TMEM39B, TMEM41A, TMEM41B, TMEM43, TMEM44, TMEM45A, TMEM45B, TMEM50A, TMEM50B, TMEM51, TMEM51-AS1, TMEM52, TMEM53, TMEM59, TMEM59L, TMEM60, TMEM62, TMEM63A, TMEM63B, TMEM64, TMEM65, TMEM68, TMEM69, TMEM70,
TMEM72-AS1, TMEM74B, TMEM79, TMEM80, TMEM82, TMEM86B, TMEM87A, TMEM87B, TMEM9, TMEM91, TMEM94, TMEM97, TMEM98, TMEM9B, TMF1, TMOD3, TMPO, TMPPE, TMSB10, TMSB4X, TMT1B, TMTC4, TMUB1, TMUB2, TMX1,
TMX3, TMX4, TNFAIP1, TNFAIP3, TNFAIP8, TNFRSF10A, TNFRSF10A-DT, TNFRSF10B, TNFRSF10D, TNFRSF12A, TNFRSF14, TNFRSF19, TNFRSF1A, TNFRSF1B, TNFRSF21, TNFRSF6B, TNFSF12, TNFSF12-TNFSF13, TNFSF13, TNFSF14, TNFSF4, TNFSF9, TNIK, TNIP2, TNK2,
TNKS, TNKS2, TNNC1, TNNI3, TNPO2, TNPO3, TNRC18, TNRC6A, TNRC6B, TNS1, TNS2, TNS3, TOB1, TOB2, TOB2P1, TOE1, TOGARAM1, TOLLIP, TOM1, TOM1L1, TOM1L2, TOMM20, TOMM22, TOMM34, TOMM40,
TOMM40L, TOMM5, TOMM6, TOMM7, TOMM70, TONSL, TOP1, TOP1MT, TOP2B, TOP3A, TOP3B, TOP6BL, TOPORS, TOR1A, TOR1AIP1, TOR1AIP2, TOR1B, TOR2A, TOR3A, TOR4A, TOX3, TOX4, TP53, TP53BP1, TP53BP2,
TP53I13, TP53I3, TP53INP1, TP53INP2, TP53RK, TP53TG1, TPCN1, TPCN2, TPD52, TPD52L2, TPGS1, TPGS2, TPI1, TPI1P2, TPK1, TPM1, TPMT, TPP2, TPR, TPRA1, TPRG1L, TPRKB, TPRN, TPST1, TPST2,
TPT1, TPTEP1, TPX2, TRA2A, TRA2B, TRABD, TRADD, TRAF1, TRAF2, TRAF3, TRAF3IP2-AS1, TRAF4, TRAF6, TRAF7, TRAFD1, TRAIP, TRAK2, TRAM1, TRAM2, TRAP1, TRAPPC1, TRAPPC10, TRAPPC11, TRAPPC12, TRAPPC13,
TRAPPC14, TRAPPC2, TRAPPC2B, TRAPPC2L, TRAPPC3, TRAPPC4, TRAPPC5, TRAPPC6A, TRAPPC6B, TRAPPC8, TRAPPC9, TRDMT1, TREH, TREML2, TRIAP1, TRIB1, TRIB3, TRIM11, TRIM13, TRIM15, TRIM16, TRIM16L, TRIM22, TRIM23, TRIM24,
TRIM25, TRIM28, TRIM3, TRIM32, TRIM33, TRIM34, TRIM35, TRIM37, TRIM4, TRIM41, TRIM44, TRIM45, TRIM46, TRIM47, TRIM52, TRIM56, TRIM58, TRIM6, TRIM6-TRIM34, TRIM62, TRIM65, TRIM71, TRIM8, TRIP10, TRIP11,
TRIP12, TRIP13, TRIP4, TRIQK, TRIR, TRIT1, TRMO, TRMT1, TRMT10A, TRMT10B, TRMT10C, TRMT11, TRMT112, TRMT13, TRMT1L, TRMT2A, TRMT44, TRMT5, TRMT6, TRMT61B, TRMU, TRNAU1AP, TRNP1, TRNT1, TROAP,
TRPC1, TRPC4AP, TRPM4, TRPM6, TRPM7, TRPS1, TRPT1, TRRAP, TRUB1, TRUB2, TSACC, TSC1, TSC2, TSC22D1, TSC22D2, TSC22D4, TSEN15, TSEN2, TSEN34, TSEN54, TSFM, TSG101, TSGA10, TSHZ1, TSKU,
TSLIG1, TSLIG3A, TSLIG3B, TSLIG3C, TSN, TSNARE1, TSNAX, TSNAX-DISC1, TSNAXIP1, TSPAN14, TSPAN17, TSPAN18, TSPAN3, TSPAN31, TSPAN32, TSPAN33, TSPAN4, TSPAN9, TSPO2, TSPOAP1, TSPYL1, TSPYL2, TSR1, TSR3, TSSC4,
TSSK3, TSSK6, TST, TSTD2, TTBK2, TTC1, TTC12, TTC13, TTC14, TTC17, TTC19, TTC21A, TTC21B, TTC23, TTC23L, TTC27, TTC28, TTC28-AS1, TTC3, TTC31, TTC32, TTC38, TTC39B, TTC4, TTC41P,
TTC7A, TTC9C, TTI1, TTI2, TTK, TTLL11, TTLL12, TTLL13, TTLL4, TTLL5, TTLL6, TTPAL, TTR, TTYH2, TTYH3, TUBA1B, TUBA1C, TUBA4A, TUBA4B, TUBB1, TUBB2A, TUBB3, TUBB4B, TUBB6, TUBD1,
TUBG1, TUBG2, TUBGCP2, TUBGCP3, TUBGCP4, TUBGCP5, TUBGCP6, TUFM, TUFT1, TUG1, TULP3, TUSC2, TUT1, TUT4, TUT7, TVP23B, TVP23C, TVP23C-CDRT4, TWF1, TWF2, TWNK, TWSG1, TXLNA, TXLNG, TXN,
TXN2, TXNDC11, TXNDC12, TXNDC15, TXNDC17, TXNDC5, TXNDC9, TXNIP, TXNL1, TXNL4A, TXNL4B, TXNRD2, TXNRD3, TYK2, TYMP, TYMS, TYMSOS, TYRO3, TYSND1, TYW1, TYW1B, TYW3, TYW5, U2AF1, U2AF1L4,
U2AF2, U2SURP, UACA, UAP1, UAP1L1, UBA1, UBA2, UBA3, UBA5, UBA52, UBA6, UBAC2, UBAC2-AS1, UBALD1, UBALD2, UBAP1, UBAP2, UBAP2L, UBASH3A, UBB, UBC, UBE2A, UBE2B, UBE2C, UBE2D1,
UBE2D2, UBE2D3, UBE2D4, UBE2E3, UBE2F, UBE2F-SCLY, UBE2G1, UBE2G2, UBE2H, UBE2I, UBE2J1, UBE2J2, UBE2K, UBE2L3, UBE2M, UBE2N, UBE2O, UBE2Q1, UBE2Q2, UBE2R2, UBE2S, UBE2T, UBE2V1, UBE2V2, UBE2W,
UBE2Z, UBE3A, UBE3B, UBE3C, UBE3D, UBE4A, UBFD1, UBIAD1, UBL3, UBL5, UBL7, UBLCP1, UBN1, UBN2, UBOX5, UBP1, UBQLN1, UBQLN4, UBR2, UBR3, UBR4, UBR5, UBR7, UBTD1, UBTD2,
UBTF, UBXN1, UBXN10, UBXN2A, UBXN2B, UBXN4, UBXN6, UBXN7, UBXN8, UCA1, UCHL3, UCHL5, UCK1, UCK2, UCKL1, UCMA, UCP2, UEVLD, UFD1, UFL1, UFSP1, UGCG, UGDH, UGGT1, UGGT2,
UGP2, UHMK1, UHRF1, UHRF2, UIMC1, ULBP1, ULK1, ULK3, UMPS, UNC119, UNC119B, UNC13D, UNC45A, UNC50, UNC5CL, UNC79, UNC93A, UNG, UNK, UNKL, UPF1, UPF2, UPF3A, UPP1, UQCC1,
UQCC2, UQCC3, UQCC4, UQCC5, UQCC6, UQCR10, UQCR11, UQCRB, UQCRC1, UQCRC2, UQCRH, UQCRQ, URB1, URB1-DT, URB2, URGCP, URGCP-MRPS24, URM1, UROC1, UROD, UROS, USB1, USE1, USF2, USF3,
USO1, USP1, USP10, USP11, USP12, USP13, USP14, USP15, USP18, USP19, USP2, USP20, USP21, USP22, USP24, USP25, USP27X, USP28, USP3, USP30, USP31, USP32, USP33, USP34, USP35,
USP36, USP37, USP38, USP39, USP4, USP40, USP42, USP43, USP45, USP46, USP47, USP48, USP49, USP5, USP53, USP6NL, USP7, USP8, USP9X, USPL1, UTP11, UTP14A, UTP14C, UTP15, UTP18,
UTP23, UTP25, UTP3, UTP4, UTP6, UTS2B, UTS2R, UVSSA, UXS1, VAC14, VAMP1, VAMP2, VAMP3, VAMP4, VAMP5, VAMP8, VANGL1, VANGL2, VAPA, VAPB, VASN, VASP, VAT1, VAV2, VAX2,
VBP1, VCF1, VCL, VCP, VCPIP1, VCPKMT, VDAC1, VDAC2, VDAC3, VEGFA, VEGFB, VEZF1, VEZT, VGLL4, VHL, VIL1, VILL, VIM, VIPAS39, VIPR2, VIRMA, VKORC1, VKORC1L1, VMA12, VMA21,
VMA22, VMAC, VMO1, VMP1, VNN3P, VOPP1, VPS13A, VPS13B, VPS13C, VPS13D, VPS16, VPS25, VPS26A, VPS26B, VPS26C, VPS28, VPS29, VPS33A, VPS33B, VPS35, VPS35L, VPS36, VPS37A, VPS37B, VPS37C,
VPS37D, VPS41, VPS45, VPS4A, VPS4B, VPS50, VPS53, VPS54, VPS72, VPS8, VPS9D1, VRK1, VRK2, VRK3, VSIG10, VSIG10L, VSNL1, VTA1, VTI1A, VTI1B, VTN, VTRNA1-1, VWA1, VWA5A, VWA8,
VWCE, VWDE, WAC, WAPL, WARS1, WARS2, WASF1, WASF2, WASF3, WASH2P, WASH3P, WASH5P, WASH7P, WASHC2A, WASHC2C, WASHC4, WASHC5, WASL, WBP1, WBP11, WBP1L, WBP2, WBP4, WDCP, WDFY1,
WDFY2, WDFY3, WDFY3-AS2, WDHD1, WDPCP, WDR1, WDR11, WDR12, WDR20, WDR24, WDR25, WDR26, WDR27, WDR3, WDR31, WDR33, WDR35, WDR36, WDR37, WDR4, WDR41, WDR43, WDR44, WDR45, WDR45B,
WDR47, WDR48, WDR5, WDR53, WDR54, WDR55, WDR59, WDR5B, WDR6, WDR62, WDR7, WDR70, WDR74, WDR75, WDR77, WDR81, WDR82, WDR83OS, WDR87, WDR89, WDR90, WDR91, WDR93, WDSUB1, WDTC1,
WEE1, WFDC3, WFIKKN1, WHAMM, WIPF2, WIPI1, WIPI2, WIZ, WNK4, WNT3, WRAP53, WRAP73, WRN, WRNIP1, WSB1, WSB2, WTAP, WTIP, WWC1, WWC2, WWC2-AS2, WWOX, WWP2, WWTR1-AS1, XAB2,
XBP1, XIAP, XKR8, XKR9, XPA, XPC, XPNPEP1, XPO1, XPO5, XPO6, XPO7, XPOT, XPR1, XRCC1, XRCC2, XRCC3, XRCC4, XRCC5, XRCC6, XRN1, XRN2, XRRA1, XTBD1, XXYLT1, XYLB,
XYLT2, YAE1, YAF2, YAP1, YARS1, YARS2, YBEY, YBX1, YBX3, YDJC, YEATS2, YEATS4, YES1, YIF1A, YIF1B, YIPF1, YIPF2, YIPF3, YIPF6, YJU2, YJU2B, YKT6, YLPM1, YME1L1, YOD1,
YPEL2, YPEL3, YPEL4, YPEL5, YRDC, YTHDC1, YTHDC2, YTHDF1, YTHDF2, YTHDF3, YWHAB, YWHAE, YWHAG, YWHAH, YWHAH-AS1, YWHAQ, YWHAZ, YY1, YY1AP1, ZACN, ZAP70, ZBED1, ZBED11, ZBED3, ZBED4,
ZBED5, ZBED8, ZBED8L, ZBTB1, ZBTB10, ZBTB11, ZBTB14, ZBTB2, ZBTB20, ZBTB21, ZBTB24, ZBTB25, ZBTB26, ZBTB3, ZBTB34, ZBTB35, ZBTB37, ZBTB39, ZBTB4, ZBTB40, ZBTB41, ZBTB42, ZBTB43, ZBTB44, ZBTB45,
ZBTB47, ZBTB48, ZBTB49, ZBTB5, ZBTB6, ZBTB7A, ZBTB7B, ZC2HC1A, ZC2HC1C, ZC3H10, ZC3H12A, ZC3H12C, ZC3H12D, ZC3H13, ZC3H14, ZC3H15, ZC3H18, ZC3H3, ZC3H4, ZC3H6, ZC3H7A, ZC3H7B, ZC3H8, ZC3HAV1, ZC3HC1,
ZCCHC10, ZCCHC14, ZCCHC17, ZCCHC2, ZCCHC24, ZCCHC3, ZCCHC7, ZCCHC8, ZCCHC9, ZCRB1, ZCWPW1, ZDHHC12, ZDHHC13, ZDHHC14, ZDHHC16, ZDHHC17, ZDHHC18, ZDHHC2, ZDHHC20, ZDHHC23, ZDHHC24, ZDHHC3, ZDHHC4, ZDHHC5, ZDHHC6,
ZDHHC7, ZDHHC8, ZDHHC9, ZEB1, ZEB1-AS1, ZEB2, ZEB2-AS1, ZER1, ZFAND1, ZFAND2A, ZFAND2B, ZFAND3, ZFAND4, ZFAND5, ZFAND6, ZFAS1, ZFAT, ZFC3H1, ZFHX2, ZFP1, ZFP14, ZFP2, ZFP30, ZFP36, ZFP36L1,
ZFP36L2, ZFP62, ZFP64, ZFP69, ZFP69B, ZFP82, ZFP90, ZFP91, ZFP91-CNTF, ZFPL1, ZFPM1, ZFR, ZFTA, ZFTRAF1, ZFX, ZFY, ZFYVE1, ZFYVE16, ZFYVE19, ZFYVE21, ZFYVE26, ZFYVE9, ZGPAT, ZGRF1, ZHX1,
ZHX1-C8orf76, ZHX2, ZIM2, ZKSCAN1, ZKSCAN2, ZKSCAN3, ZKSCAN5, ZKSCAN8, ZMAT2, ZMAT3, ZMAT5, ZMIZ1, ZMIZ2, ZMPSTE24, ZMYM1, ZMYM2, ZMYM3, ZMYM5, ZMYND11, ZMYND12, ZMYND15, ZMYND8, ZNF10, ZNF100, ZNF101,
ZNF107, ZNF114, ZNF121, ZNF133, ZNF134, ZNF136, ZNF138, ZNF14, ZNF140, ZNF142, ZNF143, ZNF146, ZNF148, ZNF16, ZNF160, ZNF165, ZNF169, ZNF174, ZNF18, ZNF180, ZNF181, ZNF184, ZNF189, ZNF195, ZNF197,
ZNF2, ZNF20, ZNF200, ZNF202, ZNF205, ZNF207, ZNF211, ZNF213, ZNF214, ZNF219, ZNF221, ZNF223, ZNF224, ZNF23, ZNF230, ZNF234, ZNF235, ZNF236, ZNF24, ZNF248, ZNF250, ZNF251, ZNF252P, ZNF252P-AS1, ZNF253,
ZNF254, ZNF256, ZNF26, ZNF260, ZNF263, ZNF264, ZNF266, ZNF267, ZNF268, ZNF271P, ZNF274, ZNF275, ZNF276, ZNF277, ZNF280A, ZNF280C, ZNF280D, ZNF281, ZNF282, ZNF283, ZNF284, ZNF286A, ZNF292, ZNF296, ZNF3,
ZNF30, ZNF304, ZNF318, ZNF319, ZNF320, ZNF322, ZNF324B, ZNF326, ZNF333, ZNF335, ZNF337, ZNF33A, ZNF33B, ZNF34, ZNF341, ZNF343, ZNF346, ZNF347, ZNF354B, ZNF362, ZNF366, ZNF367, ZNF382, ZNF384, ZNF385A,
ZNF391, ZNF394, ZNF395, ZNF397, ZNF398, ZNF408, ZNF410, ZNF414, ZNF417, ZNF419, ZNF420, ZNF425, ZNF426, ZNF428, ZNF429, ZNF431, ZNF433, ZNF436, ZNF436-AS1, ZNF438, ZNF44, ZNF440, ZNF441, ZNF442, ZNF443,
ZNF444, ZNF445, ZNF446, ZNF45, ZNF451, ZNF460, ZNF461, ZNF468, ZNF473, ZNF48, ZNF480, ZNF484, ZNF485, ZNF487, ZNF490, ZNF496, ZNF497, ZNF500, ZNF501, ZNF503, ZNF503-AS2, ZNF507, ZNF510, ZNF511, ZNF512,
ZNF512B, ZNF513, ZNF514, ZNF516, ZNF517, ZNF518A, ZNF524, ZNF525, ZNF526, ZNF527, ZNF529, ZNF543, ZNF544, ZNF546, ZNF547, ZNF549, ZNF552, ZNF555, ZNF556, ZNF557, ZNF561, ZNF562, ZNF563, ZNF564, ZNF565,
ZNF566, ZNF567, ZNF569, ZNF57, ZNF570, ZNF571, ZNF572, ZNF573, ZNF574, ZNF576, ZNF579, ZNF580, ZNF581, ZNF584, ZNF587, ZNF589, ZNF592, ZNF593, ZNF595, ZNF596, ZNF598, ZNF599, ZNF600, ZNF606, ZNF607,
ZNF611, ZNF613, ZNF614, ZNF616, ZNF620, ZNF621, ZNF622, ZNF623, ZNF624, ZNF625, ZNF625-ZNF20, ZNF626, ZNF627, ZNF628, ZNF629, ZNF638, ZNF639, ZNF641, ZNF644, ZNF646, ZNF649, ZNF652, ZNF653, ZNF655, ZNF664, ZNF664-FAM101A,
ZNF668, ZNF669, ZNF670, ZNF670-ZNF695, ZNF672, ZNF674, ZNF675, ZNF678, ZNF680, ZNF682, ZNF687, ZNF688, ZNF689, ZNF69, ZNF691, ZNF692, ZNF695, ZNF696, ZNF697, ZNF7, ZNF700, ZNF703, ZNF706, ZNF707, ZNF708,
ZNF709, ZNF71, ZNF710, ZNF714, ZNF717, ZNF718, ZNF721, ZNF74, ZNF740, ZNF746, ZNF747, ZNF750, ZNF76, ZNF764, ZNF765, ZNF766, ZNF767P, ZNF768, ZNF77, ZNF770, ZNF771, ZNF773, ZNF775, ZNF776, ZNF778,
ZNF780A, ZNF781, ZNF782, ZNF783, ZNF784, ZNF786, ZNF787, ZNF789, ZNF79, ZNF791, ZNF792, ZNF799, ZNF8, ZNF800, ZNF805, ZNF808, ZNF813, ZNF816, ZNF816-ZNF321P, ZNF821, ZNF823, ZNF83, ZNF830, ZNF837, ZNF839,
ZNF843, ZNF844, ZNF846, ZNF850, ZNF853, ZNF862, ZNF878, ZNF91, ZNF92, ZNFX1, ZNG1A, ZNG1B, ZNG1C, ZNG1E, ZNG1F, ZNHIT1, ZNHIT2, ZNHIT3, ZNHIT6, ZNRD2, ZNRF1, ZNRF2, ZNRF2P2, ZNRF3, ZRANB2,
ZRANB3, ZSCAN12, ZSCAN16, ZSCAN2, ZSCAN20, ZSCAN22, ZSCAN25, ZSCAN26, ZSCAN29, ZSCAN30, ZSCAN31, ZSCAN32, ZSCAN9, ZSWIM1, ZSWIM3, ZSWIM4, ZSWIM5, ZSWIM6, ZSWIM7, ZSWIM8, ZWILCH, ZWINT, ZXDC, ZYG11A, ZYG11B,
ZYX, ZZEF1, ZZZ3

Gene list: CEBPD
CCAAT/enhancer binding protein (C/EBP), delta. The protein encoded by this intronless gene is a bZIP transcription factor which can bind as a homodimer to certain DNA regulatory regions. It can also form heterodimers with the related protein CEBP-alpha. The encoded protein is important in the regulation of genes involved in immune and inflammatory responses, and may be involved in the regulation of genes associated with activation and/or differentiation of macrophages. The cytogenetic location of this locus has been reported as both 8p11 and 8q11. [provided by RefSeq, Sep 2010] (NCBI Entrez Gene Database, 1052)
Link: http://www.ncbi.nlm.nih.gov/gene/1052
